M2 macrophage, Blood
Homo sapiens, CellMarker 2.0

Cell Ontology: CL:0000890
Papers: High-throughput phenotypic screen and transcriptional analysis identify new compounds and targets for macrophage reprogramming. Nature communications 2021 (PMID 33536439) | Identification of driver genes for critical forms of COVID-19 in a deeply phenotyped young patient cohort. Science translational medicine 2021 (PMID 34698500) | Lipidome profiling with Raman microspectroscopy identifies macrophage response to surface topographies of implant materials. Proceedings of the National Academy of Sciences of the United States of America 2021 (PMID 34934001)
Tissue: Blood
Condition: normal

Marker genes (4):
- CD163 (CD163 molecule): experiment (PMID 33536439)
- HLA-DR: experiment (PMID 34934001)
- MRC1 (mannose receptor C-type 1): reported as CD206; experiment (PMID 33536439)
- MS4A4A (membrane spanning 4-domains A4A): experiment (PMID 34698500)
